retinoid metabolic process
Gallus gallus, Gene Ontology annotations

The chemical reactions and pathways involving retinoids, any member of a class of isoprenoids that contain or are derived from four prenyl groups linked head-to-tail. Retinoids include retinol and retinal and structurally similar natural derivatives or synthetic compounds, but need not have vitamin A activity.

Identifier: GO:0001523
Synonyms: retinoid metabolism
Parent terms: is a diterpenoid metabolic process
Child terms with annotated genes: vitamin A metabolic process (1); retinol metabolic process (25); retinoic acid metabolic process (11); retinal metabolic process (7)
Aspect: biological process
Evidence codes: IBA biological aspect of ancestor; IDA direct assay; IEA electronic annotation; ISS sequence or structural similarity

Genes annotated directly (4):
- ALDH1A1 (aldehyde dehydrogenase 1 family member A1): involved in, ISS
- BCO1 (beta-carotene oxygenase 1): involved in, IDA PMID:12468597; IEA
- DHRS3 (dehydrogenase/reductase 3): involved in, IBA
- RPE65 (RPE65, retinoid isomerohydrolase): involved in, IDA PMID:25112876; IEA

Genes annotated directly: involved in, IEA (5):
- LRAT (lecithin retinol acyltransferase (phosphatidylcholine--retinol O-acyltransferase))
- RBP1 (retinol binding protein 1)
- RBP2 (retinol binding protein 2)
- RDH11 (retinol dehydrogenase 11 (all-trans/9-cis/11-cis))
- RGR (retinal G protein coupled receptor)

Further genes annotated to more specific terms (27):
- DHRS7 (dehydrogenase/reductase 7)
- ALDH1A3 (aldehyde dehydrogenase 1 family member A3)
- CYP26C1 (cytochrome P450 family 26 subfamily C member 1)
- LOC121106449 (dehydrogenase/reductase SDR family member 9-like)
- DGAT2 (diacylglycerol O-acyltransferase 2)
- RDH16 (retinol dehydrogenase 16 (all-trans))
- CYP26A1 (cytochrome P450 family 26 subfamily A member 1)
- PLB1 (phospholipase B1)
- LOC100859726 (retinol dehydrogenase 7-like)
- PNPLA4 (patatin like phospholipase domain containing 4)
- BCO2 (beta-carotene oxygenase 2)
- TTR (transthyretin)
- RDH8L2 (retinol dehydrogenase 8 like 2)
- CEL (carboxyl ester lipase)
- ADH1C (alcohol dehydrogenase 1C (class I), gamma polypeptide)
- ABCA4 (ATP binding cassette subfamily A member 4)
- RETSAT (retinol saturase)
- CYP26B1 (cytochrome P450 family 26 subfamily B member 1)
- ALDH1A2 (aldehyde dehydrogenase 1 family member A2)
- RDH14 (retinol dehydrogenase 14 (all-trans/9-cis/11-cis))
- RBP4 (retinol binding protein 4)
- RDH8 (retinol dehydrogenase 8)
- ADH6 (alcohol dehydrogenase 6 (class V))
- CYP1B1 (cytochrome P450 family 1 subfamily B member 1)
- RDH10 (retinol dehydrogenase 10 (all-trans))
- A0A8V0ZWZ7
- CYP2W2 (cytochrome P450, family 2, subfamily W, polypeptide 2)
